Organism: Homo sapiens
Source: ChEA3, GTEx co-expression library
Content: the 300 genes whose expression follows the factor's most closely across GTEx samples

Co-expressed genes (300):
DM1-AS, SCMH1, KANK2, CCDC102A, RBPMS, LAMB2, HYI, JMJD8, SYDE1, TNRC18, SLC25A21-AS1, SLC12A4, BMPR1A, EEF1AKMT3, TGFB1I1, TMEM109, CTF1, LTBP3, SNX33, LRP5, SELENOM, CBY1, ANAPC16, SETD1B, ILK,
ZNF503, ADAMTS9-AS2, RAB34, RYK, PDZRN3, GTF2IRD2B, RRAS, DORIP1, MARVELD1, EVC2, CD151, LINC01278, ZFAND1, PHETA2, HSPG2, IMMP2L, NSMCE4A, TEAD2, TTC23, ZNF558, PLEKHB2, PARVA, NFATC4, LMOD1, SEC31A,
PCMTD1, UBE2Q2P1, EIF2D, GATAD1, EVC, PRDM11, FCHO1, GFOD3P, DTWD1, TTC28, CTDSP2, SETMAR, VIPR2, KIF7, DVL3, COMMD6, ZNF665, ATP6V1B2, TLN1, SMAD4, MIPOL1, WWTR1-AS1, CALD1, ATP6V0C, NEK9,
ATP6V1F, LZTS2, MRGPRF, GULP1, IPO8, EMILIN1, EEF1D, GTF2IRD2, PRDM5, MYL9, INPPL1, DENND2B, BLOC1S2, ANGPTL1, ARHGAP10, FBXL12, TMCO4, PCDHB11, ZNF496, UNC45A, KCNMB1, MSRB3, SRF, VCL, SOD3,
WWTR1, MRGPRF-AS1, TEAD3, LPP, MYO1C, PDE5A, KIF21B, TCF7L1, LIMS2, FGFR1, STXBP4, PRKCZ, SMTN, ADH5, ARPC5L, EIPR1, HYKK, PLEKHH3, PCDHB13, FERMT2, PSKH1, AOPEP, PBX1, PALLD, SEC63,
TMEM200B, CTPS2, RTL8B, ZFHX3, KATNB1, NFIC, AKT1, CHST14, GPC4, ABL1, SLC29A1, LDLRAD2, FLNA, MYL6, TRPM2, THUMPD1, TRIOBP, TNS1, YAP1, TRIP6, TSHZ3, DIP2B, SMARCE1, ESD, ATP6V1A,
PGM5, METTL24, MAN2B2, ATL3, PPP1R12B, VEZF1, FKBP7, SIVA1, DHX35, BET1L, DMPK, CCDC107, NPHP3, ZNF280D, EFEMP2, YWHAE, GSK3B, PDGFC, SPEG, ESYT2, RPL36AL, GLT8D2, SIRPA, ANTXR2, MTR,
MEIS1, PPIC, CREB3L2, ZKSCAN3, SETBP1, FSD1, ACTN1, C6orf89, MYOCD, RAB39B, ATF4, PRORSD1P, CRTC3, CYRIB, GLG1, SLC68A1, GOLGA8R, JARID2, ISLR, CAVIN1, SEC61A2, CCDC50, POGLUT3, OTUB1, ACSL6,
PDLIM7, NAGLU, TOR1AIP1, TRAF5, PTK2B, RNFT2, CSPG4, PKD2, TMEM248, PAFAH1B3, CCSAP, C1QTNF7, ARHGEF17, MICA, RBPMS-AS1, FOXP1, PPP2CA, CRTAP, FAM169A, PTGIS, ANO6, GPR19, CTDSP1, MYH11, GLIS2,
PITHD1, MAF1, ZBTB8A, TULP4, CTBP2, PPP1R12A, PSME3IP1, ZNF343, BTBD7, TCEAL1, UBE2G2, CEP89, ZNF618, PACSIN2, RSU1, NR2F2-AS1, MANBAL, C2CD2L, JADE1, HECTD2, GLI2, JPT1, MXRA7, SPOCK2, PPP2R2C,
EIF3E, PCDHB12, SORBS1, BID, SYDE2, SNHG18, RAB11FIP4, RASGRP1, KIAA0319, RELL2, RAI2, LRRC4, CDK5R1, CLCC1, CCDC8, SDK1, RUNDC3A, NR2F2, B3GNT9, PABPC5, PAWR, FHIP2B, ZNF639, FBXL22, SLC66A3,
INPP5B, RNF175, FOXP4, TPM2, TRIM4, ENKD1, DDX50, ITGA9, APBA2, ADAMTSL3, GAS1RR, COL18A1, EHD2, KBTBD11, GOLPH3, FBXO45, RAB23, CARMIL2, ZKSCAN8, CCDC9B, HEMK1, PCSK7, RPL5, ATRAID, TMEM9B

Transcription factor: SIX5 (SIX homeobox 5)
